# Hyperopic astigmatism

Organism: Homo sapiens
Source: DisGeNET, all sources
Class: Disease or Syndrome

Score 0.1 to 0.3 (9):
CTNNB1, CHST6, GPR143, PTCH1, PURA, SRCAP, GATAD2B, GNPTAB, UNC80

UMLS: C1847524
